Organism: Homo sapiens
Source: ChEA3 tissue library, circulatory
Content: genes co-expressed with the factor in samples of this tissue

Co-expressed genes (300):
SERBP1, CDC27, LMNB1, DLGAP5, SWAP70, AGPAT5, ABCE1, POLR2B, SRSF1, OBI1, FIGNL1, CENPI, YES1, CDC42, ITGA6, BTBD10, TMPO, ZDHHC13, ADSS2, DHX9, NCAPG, CUBNP3, NAP1L4, PHF6, DNA2,
G3BP2, KNL1, PARP1, G3BP1, CEP55, NUDT21, PLK4, MYO5A, SMC4, RP11-424C20.2, PTK2, UHRF1, TPM3, SMARCC1, MCMBP, FAM107B, GALNT1, NES, AL358113.1, PGM2, EXOC5, SNAP23, ARHGAP11A, ARHGAP18, HMGB1,
VRK1, GXYLT1, CLSPN, PPP1CC, CASP3, HMGN2P41, PRKACB, ATG4A, DOCK4, HMMR, NPM1, NLN, TFAM, CENPE, MTDH, AC019097.7, NSD2, ASPM, DARS2, ITPRID2, POLA1, MAP4K4, KIF11, SNRK, GIMAP4,
ARHGAP19, KIF15, RPL7AP4, HMGN1, POLQ, TOPBP1, MCM4, KIF2A, CEP170P1, SUV39H2, NUCLEOLIN, IPO11, EXOC6, CENPF, HPDL, TNPO1, PARPBP, FANCB, STEAP1B, FBXO45, MSH6, HNRNPH1P3, SFPQ, NUCKS1, VCP,
USP48, ANAPC1, TUBGCP3, TUBB8P8, AGPS, CDYL2, NRAS, ST6GALNAC3, THBS1, FZD4, MRPL19, CIP2A, CDCA2, WDHD1, NUP50, CDK17, NAA50, KRT6B, SLC35F2, LYPLA1, HNRNPK, AQR, SPTLC2, PPP4R3A, L3MBTL3,
RPL7L1, LRP8, LBR, CACYBPP2, ABCB10, DDX3X, RNF144B, HSP90AB1, KNTC1, KIF14, IGF2BP3, SUPT16H, DCLRE1A, ANLN, BZW1, TBC1D4, DHX15, NUDCD1, ZNF823, DCAF1, MCM10, FAR2, PREX2, CDCA7L, ULK4P2,
NAA30, RANBP6, IPO7, NDC1, CRIM1, TRMT2B, ARPP19, MTREX, SACS, RALB, ASB9, LMNB2, TBC1D30, CD93, MECOM, RBL1, SYNCRIP, XRCC5, ARHGAP29, MGAT5, NUP205, HTR1B, SASH1, BUB1B, RP11-177C12.1,
ERCC6L, TFDP1, SAAL1, KPNB1, TSN, ZGRF1, PLAA, RP11-710M11.1, CEP78, SMARCA5, CCNA2, PRKDC, VRK2, BAZ1B, CH17-296N19.1, ZNF443, HNRNPM, C1GALT1C1, SLC25A24, LSM14A, PRKX, SHCBP1, RP11-5A11.2, CPSF2, SMC2,
SMC3, YWHAZ, HEATR1, RECQL, HNRNPA2B1, GFM1, HACD3, PPP2R2A, PPM1G, SRP9, PRKAR2A, HAUS6, GABPB1, CBX1, BLM, HMGB2, ANKRD30BP3, CAPZA2, RP11-131O15.2, ODAD2, ZNF367, IPO8, HSPD1, TAL1, GRAMD1C,
CAV1, FIRRM, NCBP1, SCCPDH, ARMC1, HSP90AA1, VDAC1P5, RBMX, KIF5B, FANCI, EIF3A, BMS1, CLTC, PDIK1L, FSTL5, NAP1L1P1, DASS-23B5.1, PLS3, RPS6KA3, LETM1P2, CD9, PHACTR2P1, HSPA14, CTD-2049O17.1, HNRNPA3P1,
CTNND1, SHE, INTS8, GDI2, NUF2, CCDC50, HNRNPA1P45, CTD-2311B13.10, FAM231C, PARP4P1, RNF5P1, HELLS, ADGRL4, NAP1L1, RRM1, CTD-2132N18.3, MYO6, CSDE1, CCT6A, FRMD4B, METAP2, LIN9, GNPATP, CYRIA, NEK2P4,
HNRNPF, BRCA1, HNRNPA3P12, CHEK1, HNRNPA3P8, BMX, CCNJ, RP11-265G8.3, HNRNPA3P6, DNAJB4, EOGT, CKAP2, YBX1P2, PTP4A1P7, PRC1, AC013470.6, LY75-CD302, RCBTB1, CARD8, LRPPRC, ZWILCH, NPM1P25, DPY19L1, HNRNPR, HNRNPC

Transcription factor: ZNF732 (zinc finger protein 732)
